Gene set: proximal/distal pattern formation
Species: Homo sapiens
Database: Harmonizome dataset GO Biological Process Annotations 2023
Description: The regionalization process in which specific areas of cell differentiation are determined along a proximal/distal axis. The proximal/distal axis is defined by a line that runs from main body (proximal end) of an organism outward (distal end). (Gene Ontology, GO_0009954)
Link: http://amigo.geneontology.org/amigo/term/GO_0009954
Set type: biological process
Association: gene-biological process associations from curated gene annotations
Measurement: association by literature curation

Genes (8):
HOXB9, DLL1, GLI2, HOXC9, HOXA9, CYP26B1, HOXD9, SIX3
